Compounds and their targets, DGIdb
Organism: Homo sapiens

IMMURAIT-LL2: CD22 (binder; ChEMBL)
BL22: CD22 (binder; ChEMBL)
YTTRIUM Y 90 EPRATUZUMAB TETRAXETAN: CD22 (inhibitor; ChEMBL)
EPRATUZUMAB: CD22 (inhibitor; ChEMBL, NCI, TTD, TdgClinicalTrial)
BECTUMOMAB: CD22 (other/unknown; ChEMBL)
OntecizumabAmatuximab: CD248 (TTD)
ONTUXIZUMAB: CD248 (inhibitor; ChEMBL, TTD, TdgClinicalTrial)
CD70: CD27 (GuideToPharmacology)
VARLILUMAB: CD27 (agonist; ChEMBL, TTD)
CD19-PD-1/CD28-CAR T cells: CD274 (JAX-CKB)
ANTI-PD-L1/CD27 BISPECIFIC ANTIBODY CDX-527: CD274 (JAX-CKB)
INCB086550: CD274 (JAX-CKB)
NOFAZINLIMAB: CD274 (JAX-CKB)
ENGINEERED TOXIN BODY TARGETING PD-L1 MT-6402: CD274 (JAX-CKB)
RILVEGOSTOMIG: CD274 (JAX-CKB)
BMS-936559: CD274 (JAX-CKB)
CTX-8371: CD274 (JAX-CKB)
SERINE/THREONINE KINASE INHIBITOR CBP501: CD274 (JAX-CKB)
PD-L1/IDO PEPTIDE VACCINE IO102-103: CD274 (JAX-CKB)
ONCOLYTIC TYPE 2 HERPES SIMPLEX VIRUS EXPRESSING GRANULOCYTE MACROPHAGE COLONY-STIMULATING FACTOR OH2: CD274 (JAX-CKB)
ARC FUSION PROTEIN SL-279252: CD274 (JAX-CKB)
ANTI-PD-L1/CD137 BISPECIFIC ANTIBODY MCLA-145: CD274 (JAX-CKB)
ACASUNLIMAB: CD274 (JAX-CKB)
ANTI-CD47/ANTI-PD-L1 BISPECIFIC ANTIBODY PF-07257876: CD274 (JAX-CKB)
ZALIFRELIMAB: CD274 (JAX-CKB); CTLA4 (inhibitor; ChEMBL, TTD)
TISLELIZUMAB: CD274 (JAX-CKB); PDCD1 (antibody, inhibitor; ChEMBL, GuideToPharmacology, TTD)
PIMIVALIMAB: CD274 (JAX-CKB); PDCD1 (inhibitor; ChEMBL)
APL-501: CD274 (JAX-CKB); PDCD1 (inhibitor; ChEMBL)
PEPINEMAB: CD274 (JAX-CKB); SEMA4D (antibody, inhibitor; ChEMBL, GuideToPharmacology, TTD); MME (TTD)
nivolumab / relatlimab: CD274 (PharmGKB); LAG3 (PharmGKB); BRAF (PharmGKB)
BETIFISOLIMAB: CD274 (TTD)
PMID30107136-Compound-Example1: CD274 (TTD)
PMID30107136-Compound-Example2: CD274 (TTD)
ANTI-PD-L1 MONOCLONAL ANTIBODY FAZ053: CD274 (TTD)
Anti-PD-L1 CSR T cells: CD274 (TTD)
LODAPOLIMAB: CD274 (TTD)
BMS-986189: CD274 (TTD)
Bavencio avelumab: CD274 (TTD); AKT1 (TTD)
ANTI-LAG-3/PD-L1 BISPECIFIC ANTIBODY FS118: CD274 (TTD); LAG3 (TTD)
C-Met/PD-L1 CAR-T Cell: CD274 (TTD); MET (TTD)
